Disease: Schuurs-Hoeijmakers syndrome
Species: Homo sapiens
Database: GenCC gene-disease validity submissions
Identifier: MONDO:0014006

Genes (1):
- PACS1 (phosphofurin acidic cluster sorting protein 1): definitive (autosomal dominant, Ambry Genetics); definitive (autosomal dominant, ClinGen) PMID:23159249 PMID:25522177; strong (autosomal dominant, Labcorp Genetics (formerly Invitae)) PMID:23159249 PMID:26842493; supportive (autosomal dominant, Orphanet) PMID:23159249; 2 more
